# PD135092

Organism: Homo sapiens
Source: Probes & Drugs

Targets (11):
- CYP1A2 (cytochrome P450 family 1 subfamily A member 2): biochemical pActivity 5.75
- CYP2C19 (cytochrome P450 family 2 subfamily C member 19): biochemical pActivity 5.62
- CYP2C9 (cytochrome P450 family 2 subfamily C member 9): biochemical pActivity 5.77
- CYP2D6 (cytochrome P450 family 2 subfamily D member 6 (gene/pseudogene)): biochemical pActivity 4.92
- CYP3A4 (cytochrome P450 family 3 subfamily A member 4): biochemical pActivity 4.52
- KCNH2 (potassium voltage-gated channel subfamily H member 2): covalent
- LOX (lysyl oxidase): cellular pActivity 4.35
- LOXL2 (lysyl oxidase like 2): covalent; biochemical pActivity 6.96; cellular pActivity 7.04
- LOXL3 (lysyl oxidase like 3): biochemical pActivity 5.93
- MAOA (monoamine oxidase A): covalent
- MAOB (monoamine oxidase B): covalent
